# regulation of cell growth (GO:0001558)

Organism: Homo sapiens
Source: miEAA, GO Annotations indirect mature

microRNAs (803):
hsa-let-7a-2-3p, hsa-let-7a-5p, hsa-let-7c-5p, hsa-let-7g-3p, hsa-miR-1-3p, hsa-miR-100-3p, hsa-miR-100-5p, hsa-miR-101-3p, hsa-miR-105-5p, hsa-miR-106a-3p, hsa-miR-106a-5p, hsa-miR-106b-5p, hsa-miR-10a-5p, hsa-miR-10b-3p, hsa-miR-1183, hsa-miR-1200, hsa-miR-1202, hsa-miR-1203, hsa-miR-1207-5p, hsa-miR-122-5p, hsa-miR-1225-3p, hsa-miR-1226-3p, hsa-miR-1226-5p, hsa-miR-1227-3p, hsa-miR-1227-5p,
hsa-miR-1228-3p, hsa-miR-1229-3p, hsa-miR-122b-3p, hsa-miR-1234-3p, hsa-miR-124-3p, hsa-miR-1245b-3p, hsa-miR-1248, hsa-miR-1249-5p, hsa-miR-1251-3p, hsa-miR-1252-5p, hsa-miR-1255a, hsa-miR-1255b-5p, hsa-miR-125a-3p, hsa-miR-125a-5p, hsa-miR-126-5p, hsa-miR-1262, hsa-miR-127-5p, hsa-miR-1271-5p, hsa-miR-1273h-5p, hsa-miR-1275, hsa-miR-1277-5p, hsa-miR-128-1-5p, hsa-miR-128-2-5p, hsa-miR-128-3p, hsa-miR-1285-3p,
hsa-miR-1285-5p, hsa-miR-1286, hsa-miR-129-5p, hsa-miR-1294, hsa-miR-1296-3p, hsa-miR-1299, hsa-miR-1301-3p, hsa-miR-1302, hsa-miR-1304-5p, hsa-miR-130b-3p, hsa-miR-130b-5p, hsa-miR-133b, hsa-miR-1343-5p, hsa-miR-136-5p, hsa-miR-138-1-3p, hsa-miR-138-5p, hsa-miR-139-3p, hsa-miR-141-3p, hsa-miR-142-3p, hsa-miR-143-3p, hsa-miR-143-5p, hsa-miR-144-3p, hsa-miR-145-3p, hsa-miR-145-5p, hsa-miR-1468-3p,
hsa-miR-146b-3p, hsa-miR-149-3p, hsa-miR-149-5p, hsa-miR-150-5p, hsa-miR-152-5p, hsa-miR-155-5p, hsa-miR-15a-3p, hsa-miR-16-5p, hsa-miR-17-3p, hsa-miR-17-5p, hsa-miR-181a-5p, hsa-miR-181b-5p, hsa-miR-181c-5p, hsa-miR-181d-3p, hsa-miR-181d-5p, hsa-miR-182-3p, hsa-miR-1827, hsa-miR-183-5p, hsa-miR-185-3p, hsa-miR-185-5p, hsa-miR-186-5p, hsa-miR-187-3p, hsa-miR-188-5p, hsa-miR-18a-3p, hsa-miR-1908-5p,
hsa-miR-190a-3p, hsa-miR-1910-3p, hsa-miR-1913, hsa-miR-1914-5p, hsa-miR-192-5p, hsa-miR-193a-3p, hsa-miR-193a-5p, hsa-miR-193b-3p, hsa-miR-193b-5p, hsa-miR-194-5p, hsa-miR-196b-5p, hsa-miR-1972, hsa-miR-1976, hsa-miR-198, hsa-miR-199a-3p, hsa-miR-199b-3p, hsa-miR-19a-3p, hsa-miR-19b-3p, hsa-miR-200a-3p, hsa-miR-200b-3p, hsa-miR-200c-3p, hsa-miR-203a-3p, hsa-miR-205-5p, hsa-miR-20a-5p, hsa-miR-20b-3p,
hsa-miR-20b-5p, hsa-miR-21-3p, hsa-miR-21-5p, hsa-miR-210-3p, hsa-miR-2114-3p, hsa-miR-2115-5p, hsa-miR-2116-5p, hsa-miR-2117, hsa-miR-212-3p, hsa-miR-214-3p, hsa-miR-214-5p, hsa-miR-215-3p, hsa-miR-215-5p, hsa-miR-216a-3p, hsa-miR-216a-5p, hsa-miR-216b-3p, hsa-miR-218-5p, hsa-miR-219a-2-3p, hsa-miR-219b-3p, hsa-miR-219b-5p, hsa-miR-22-3p, hsa-miR-22-5p, hsa-miR-224-3p, hsa-miR-224-5p, hsa-miR-2277-3p,
hsa-miR-24-3p, hsa-miR-2467-3p, hsa-miR-2467-5p, hsa-miR-25-3p, hsa-miR-25-5p, hsa-miR-2681-5p, hsa-miR-2682-5p, hsa-miR-26b-5p, hsa-miR-27a-3p, hsa-miR-27b-3p, hsa-miR-2861, hsa-miR-299-5p, hsa-miR-29a-3p, hsa-miR-29b-3p, hsa-miR-29c-3p, hsa-miR-300, hsa-miR-302b-5p, hsa-miR-302c-5p, hsa-miR-302d-5p, hsa-miR-3065-3p, hsa-miR-3074-5p, hsa-miR-30a-5p, hsa-miR-30b-3p, hsa-miR-30b-5p, hsa-miR-30c-5p,
hsa-miR-30d-5p, hsa-miR-30e-5p, hsa-miR-31-5p, hsa-miR-3120-5p, hsa-miR-3122, hsa-miR-3123, hsa-miR-3127-3p, hsa-miR-3129-3p, hsa-miR-3133, hsa-miR-3135b, hsa-miR-3137, hsa-miR-3141, hsa-miR-3143, hsa-miR-3147, hsa-miR-3148, hsa-miR-3149, hsa-miR-3150a-3p, hsa-miR-3150b-3p, hsa-miR-3152-3p, hsa-miR-3154, hsa-miR-3155a, hsa-miR-3155b, hsa-miR-3158-5p, hsa-miR-3163, hsa-miR-3170,
hsa-miR-3173-5p, hsa-miR-3175, hsa-miR-3177-5p, hsa-miR-3179, hsa-miR-3180, hsa-miR-3180-3p, hsa-miR-3180-5p, hsa-miR-3183, hsa-miR-3185, hsa-miR-3187-3p, hsa-miR-3187-5p, hsa-miR-3188, hsa-miR-3190-3p, hsa-miR-3190-5p, hsa-miR-3191-3p, hsa-miR-3192-5p, hsa-miR-3194-5p, hsa-miR-3196, hsa-miR-3197, hsa-miR-32-5p, hsa-miR-3200-5p, hsa-miR-3202, hsa-miR-320a-3p, hsa-miR-320e, hsa-miR-324-3p,
hsa-miR-324-5p, hsa-miR-328-3p, hsa-miR-329-3p, hsa-miR-331-3p, hsa-miR-335-5p, hsa-miR-33a-5p, hsa-miR-340-3p, hsa-miR-340-5p, hsa-miR-342-3p, hsa-miR-342-5p, hsa-miR-346, hsa-miR-34a-5p, hsa-miR-34b-3p, hsa-miR-34b-5p, hsa-miR-3606-3p, hsa-miR-361-3p, hsa-miR-361-5p, hsa-miR-3611, hsa-miR-3613-3p, hsa-miR-3614-5p, hsa-miR-3616-3p, hsa-miR-362-3p, hsa-miR-3621, hsa-miR-3622a-3p, hsa-miR-3622a-5p,
hsa-miR-3622b-3p, hsa-miR-3622b-5p, hsa-miR-363-3p, hsa-miR-3646, hsa-miR-3650, hsa-miR-3652, hsa-miR-3658, hsa-miR-365a-3p, hsa-miR-365b-3p, hsa-miR-3662, hsa-miR-3663-5p, hsa-miR-3664-3p, hsa-miR-3664-5p, hsa-miR-3667-3p, hsa-miR-367-3p, hsa-miR-3672, hsa-miR-3674, hsa-miR-3675-5p, hsa-miR-3679-3p, hsa-miR-3681-3p, hsa-miR-3682-5p, hsa-miR-3686, hsa-miR-3689a-3p, hsa-miR-3689b-3p, hsa-miR-3689c,
hsa-miR-3689d, hsa-miR-3714, hsa-miR-371a-5p, hsa-miR-371b-5p, hsa-miR-372-5p, hsa-miR-373-3p, hsa-miR-373-5p, hsa-miR-374a-3p, hsa-miR-375-3p, hsa-miR-376a-5p, hsa-miR-376c-3p, hsa-miR-377-5p, hsa-miR-378a-5p, hsa-miR-378g, hsa-miR-382-3p, hsa-miR-383-3p, hsa-miR-3910, hsa-miR-3913-5p, hsa-miR-3919, hsa-miR-3924, hsa-miR-3925-5p, hsa-miR-3926, hsa-miR-3928-5p, hsa-miR-3929, hsa-miR-3934-3p,
hsa-miR-3937, hsa-miR-3940-3p, hsa-miR-3942-3p, hsa-miR-3943, hsa-miR-3960, hsa-miR-3972, hsa-miR-3975, hsa-miR-3978, hsa-miR-410-3p, hsa-miR-423-3p, hsa-miR-424-5p, hsa-miR-4251, hsa-miR-4252, hsa-miR-4255, hsa-miR-4257, hsa-miR-4260, hsa-miR-4267, hsa-miR-4269, hsa-miR-4277, hsa-miR-4279, hsa-miR-4280, hsa-miR-4282, hsa-miR-4283, hsa-miR-4284, hsa-miR-4289,
hsa-miR-429, hsa-miR-4298, hsa-miR-4302, hsa-miR-4306, hsa-miR-4307, hsa-miR-4316, hsa-miR-432-5p, hsa-miR-4324, hsa-miR-4328, hsa-miR-4329, hsa-miR-4423-3p, hsa-miR-4425, hsa-miR-4427, hsa-miR-4430, hsa-miR-4433a-3p, hsa-miR-4434, hsa-miR-4435, hsa-miR-4436b-3p, hsa-miR-4437, hsa-miR-4438, hsa-miR-4443, hsa-miR-4446-3p, hsa-miR-4453, hsa-miR-4454, hsa-miR-4463,
hsa-miR-4467, hsa-miR-4468, hsa-miR-4478, hsa-miR-4481, hsa-miR-4484, hsa-miR-4487, hsa-miR-4489, hsa-miR-4491, hsa-miR-4493, hsa-miR-4495, hsa-miR-449c-5p, hsa-miR-4505, hsa-miR-4509, hsa-miR-450a-2-3p, hsa-miR-4510, hsa-miR-4516, hsa-miR-4523, hsa-miR-4525, hsa-miR-4528, hsa-miR-4530, hsa-miR-4533, hsa-miR-4537, hsa-miR-4538, hsa-miR-455-3p, hsa-miR-4632-5p,
hsa-miR-4635, hsa-miR-4639-3p, hsa-miR-4639-5p, hsa-miR-4641, hsa-miR-4642, hsa-miR-4645-5p, hsa-miR-4649-3p, hsa-miR-4650-5p, hsa-miR-4652-3p, hsa-miR-4653-3p, hsa-miR-4655-5p, hsa-miR-4657, hsa-miR-4660, hsa-miR-4661-5p, hsa-miR-4662a-5p, hsa-miR-4665-3p, hsa-miR-4665-5p, hsa-miR-4670-5p, hsa-miR-4673, hsa-miR-4674, hsa-miR-4676-5p, hsa-miR-4677-5p, hsa-miR-4680-3p, hsa-miR-4684-3p, hsa-miR-4691-5p,
hsa-miR-4694-3p, hsa-miR-4699-5p, hsa-miR-4701-3p, hsa-miR-4704-5p, hsa-miR-4705, hsa-miR-4706, hsa-miR-4709-3p, hsa-miR-4715-3p, hsa-miR-4716-3p, hsa-miR-4716-5p, hsa-miR-4719, hsa-miR-4720-5p, hsa-miR-4721, hsa-miR-4722-3p, hsa-miR-4722-5p, hsa-miR-4723-3p, hsa-miR-4723-5p, hsa-miR-4728-5p, hsa-miR-4731-5p, hsa-miR-4732-5p, hsa-miR-4733-5p, hsa-miR-4736, hsa-miR-4738-3p, hsa-miR-4738-5p, hsa-miR-4743-3p,
hsa-miR-4744, hsa-miR-4745-5p, hsa-miR-4749-5p, hsa-miR-4750-5p, hsa-miR-4753-3p, hsa-miR-4756-3p, hsa-miR-4757-5p, hsa-miR-4761-3p, hsa-miR-4763-3p, hsa-miR-4767, hsa-miR-4768-3p, hsa-miR-4768-5p, hsa-miR-4770, hsa-miR-4776-3p, hsa-miR-4781-3p, hsa-miR-4781-5p, hsa-miR-4784, hsa-miR-4786-5p, hsa-miR-4787-3p, hsa-miR-4789-3p, hsa-miR-4789-5p, hsa-miR-4793-3p, hsa-miR-4795-3p, hsa-miR-4797-5p, hsa-miR-4799-3p,
hsa-miR-4799-5p, hsa-miR-4803, hsa-miR-483-3p, hsa-miR-484, hsa-miR-485-5p, hsa-miR-490-3p, hsa-miR-491-3p, hsa-miR-491-5p, hsa-miR-493-5p, hsa-miR-496, hsa-miR-497-3p, hsa-miR-497-5p, hsa-miR-5000-5p, hsa-miR-5003-3p, hsa-miR-5006-5p, hsa-miR-5008-3p, hsa-miR-500b-3p, hsa-miR-5010-3p, hsa-miR-5010-5p, hsa-miR-5011-5p, hsa-miR-504-3p, hsa-miR-5047, hsa-miR-505-3p, hsa-miR-505-5p, hsa-miR-508-5p,
hsa-miR-5088-3p, hsa-miR-5088-5p, hsa-miR-509-3p, hsa-miR-510-3p, hsa-miR-511-5p, hsa-miR-513a-3p, hsa-miR-513c-3p, hsa-miR-515-5p, hsa-miR-517-5p, hsa-miR-5187-3p, hsa-miR-5187-5p, hsa-miR-5189-5p, hsa-miR-5193, hsa-miR-519a-3p, hsa-miR-519b-3p, hsa-miR-519c-3p, hsa-miR-519d-3p, hsa-miR-519d-5p, hsa-miR-519e-5p, hsa-miR-520a-5p, hsa-miR-520c-3p, hsa-miR-522-3p, hsa-miR-523-3p, hsa-miR-525-5p, hsa-miR-526b-3p,
hsa-miR-526b-5p, hsa-miR-539-5p, hsa-miR-541-5p, hsa-miR-542-3p, hsa-miR-543, hsa-miR-544b, hsa-miR-545-5p, hsa-miR-548a-3p, hsa-miR-548aa, hsa-miR-548ac, hsa-miR-548ae-3p, hsa-miR-548ah-3p, hsa-miR-548aj-3p, hsa-miR-548aj-5p, hsa-miR-548am-3p, hsa-miR-548an, hsa-miR-548ap-3p, hsa-miR-548aq-3p, hsa-miR-548ar-3p, hsa-miR-548aw, hsa-miR-548az-3p, hsa-miR-548bb-3p, hsa-miR-548c-3p, hsa-miR-548d-3p, hsa-miR-548e-3p,
hsa-miR-548f-3p, hsa-miR-548f-5p, hsa-miR-548g-5p, hsa-miR-548h-3p, hsa-miR-548j-3p, hsa-miR-548l, hsa-miR-548n, hsa-miR-548q, hsa-miR-548s, hsa-miR-548t-3p, hsa-miR-548x-3p, hsa-miR-548x-5p, hsa-miR-548z, hsa-miR-552-3p, hsa-miR-5571-5p, hsa-miR-5572, hsa-miR-5581-3p, hsa-miR-5582-3p, hsa-miR-5582-5p, hsa-miR-5583-5p, hsa-miR-5586-3p, hsa-miR-5587-5p, hsa-miR-5588-5p, hsa-miR-5589-3p, hsa-miR-5589-5p,
hsa-miR-562, hsa-miR-564, hsa-miR-5680, hsa-miR-5682, hsa-miR-5683, hsa-miR-5692a, hsa-miR-5693, hsa-miR-5695, hsa-miR-5698, hsa-miR-570-3p, hsa-miR-5703, hsa-miR-572, hsa-miR-575, hsa-miR-576-3p, hsa-miR-5787, hsa-miR-579-3p, hsa-miR-580-5p, hsa-miR-582-5p, hsa-miR-584-3p, hsa-miR-597-3p, hsa-miR-598-3p, hsa-miR-604, hsa-miR-605-3p, hsa-miR-6069, hsa-miR-6070,
hsa-miR-6074, hsa-miR-6077, hsa-miR-6079, hsa-miR-6083, hsa-miR-6086, hsa-miR-6088, hsa-miR-612, hsa-miR-6124, hsa-miR-6125, hsa-miR-6126, hsa-miR-6127, hsa-miR-6128, hsa-miR-6129, hsa-miR-6130, hsa-miR-6131, hsa-miR-6132, hsa-miR-6133, hsa-miR-6134, hsa-miR-615-3p, hsa-miR-616-5p, hsa-miR-627-3p, hsa-miR-627-5p, hsa-miR-629-3p, hsa-miR-630, hsa-miR-633,
hsa-miR-634, hsa-miR-636, hsa-miR-646, hsa-miR-648, hsa-miR-649, hsa-miR-6499-3p, hsa-miR-6499-5p, hsa-miR-650, hsa-miR-6500-3p, hsa-miR-6504-3p, hsa-miR-6507-5p, hsa-miR-6508-5p, hsa-miR-6510-5p, hsa-miR-6511a-5p, hsa-miR-6512-3p, hsa-miR-6513-3p, hsa-miR-6515-5p, hsa-miR-6516-5p, hsa-miR-656-3p, hsa-miR-658, hsa-miR-661, hsa-miR-663a, hsa-miR-663b, hsa-miR-664b-3p, hsa-miR-665,
hsa-miR-671-5p, hsa-miR-6715b-5p, hsa-miR-6720-5p, hsa-miR-6721-5p, hsa-miR-6727-3p, hsa-miR-6729-3p, hsa-miR-6731-5p, hsa-miR-6734-3p, hsa-miR-6734-5p, hsa-miR-6735-5p, hsa-miR-6736-3p, hsa-miR-6736-5p, hsa-miR-6737-3p, hsa-miR-6742-3p, hsa-miR-6744-3p, hsa-miR-6744-5p, hsa-miR-6747-3p, hsa-miR-6749-3p, hsa-miR-6751-5p, hsa-miR-6752-3p, hsa-miR-6756-3p, hsa-miR-6757-5p, hsa-miR-6758-3p, hsa-miR-6761-5p, hsa-miR-6762-5p,
hsa-miR-6763-5p, hsa-miR-6765-5p, hsa-miR-6768-5p, hsa-miR-6769a-3p, hsa-miR-6769b-3p, hsa-miR-6770-5p, hsa-miR-6773-3p, hsa-miR-6776-5p, hsa-miR-6777-5p, hsa-miR-6778-3p, hsa-miR-6779-5p, hsa-miR-6780a-5p, hsa-miR-6785-5p, hsa-miR-6786-3p, hsa-miR-6787-3p, hsa-miR-6787-5p, hsa-miR-6790-3p, hsa-miR-6791-3p, hsa-miR-6792-3p, hsa-miR-6792-5p, hsa-miR-6794-3p, hsa-miR-6794-5p, hsa-miR-6795-3p, hsa-miR-6795-5p, hsa-miR-6796-3p,
hsa-miR-6797-5p, hsa-miR-6799-3p, hsa-miR-6799-5p, hsa-miR-6801-3p, hsa-miR-6801-5p, hsa-miR-6803-5p, hsa-miR-6806-3p, hsa-miR-6806-5p, hsa-miR-6807-5p, hsa-miR-6808-5p, hsa-miR-6809-3p, hsa-miR-6810-3p, hsa-miR-6815-5p, hsa-miR-6816-5p, hsa-miR-6817-3p, hsa-miR-6821-3p, hsa-miR-6822-3p, hsa-miR-6823-3p, hsa-miR-6825-5p, hsa-miR-6826-3p, hsa-miR-6827-3p, hsa-miR-6827-5p, hsa-miR-6828-5p, hsa-miR-6829-3p, hsa-miR-6829-5p,
hsa-miR-6830-3p, hsa-miR-6831-3p, hsa-miR-6832-5p, hsa-miR-6833-3p, hsa-miR-6833-5p, hsa-miR-6834-5p, hsa-miR-6836-3p, hsa-miR-6836-5p, hsa-miR-6843-3p, hsa-miR-6844, hsa-miR-6845-3p, hsa-miR-6845-5p, hsa-miR-6848-3p, hsa-miR-6849-3p, hsa-miR-6851-5p, hsa-miR-6854-5p, hsa-miR-6855-5p, hsa-miR-6856-3p, hsa-miR-6858-3p, hsa-miR-6860, hsa-miR-6864-3p, hsa-miR-6864-5p, hsa-miR-6865-5p, hsa-miR-6866-3p, hsa-miR-6870-5p,
hsa-miR-6871-3p, hsa-miR-6872-3p, hsa-miR-6873-3p, hsa-miR-6878-3p, hsa-miR-6879-3p, hsa-miR-6879-5p, hsa-miR-6880-5p, hsa-miR-6883-5p, hsa-miR-6884-5p, hsa-miR-6886-3p, hsa-miR-6887-3p, hsa-miR-6887-5p, hsa-miR-6888-3p, hsa-miR-6889-5p, hsa-miR-6890-3p, hsa-miR-6893-5p, hsa-miR-6895-3p, hsa-miR-7-5p, hsa-miR-708-3p, hsa-miR-7106-5p, hsa-miR-7107-5p, hsa-miR-7108-5p, hsa-miR-7109-3p, hsa-miR-7109-5p, hsa-miR-7110-3p,
hsa-miR-7111-3p, hsa-miR-7111-5p, hsa-miR-7150, hsa-miR-7151-3p, hsa-miR-7155-5p, hsa-miR-7157-3p, hsa-miR-7160-5p, hsa-miR-744-5p, hsa-miR-7515, hsa-miR-758-3p, hsa-miR-759, hsa-miR-765, hsa-miR-766-3p, hsa-miR-769-5p, hsa-miR-7703, hsa-miR-7843-5p, hsa-miR-7844-5p, hsa-miR-7847-3p, hsa-miR-7851-3p, hsa-miR-7853-5p, hsa-miR-7974, hsa-miR-7976, hsa-miR-7977, hsa-miR-8067, hsa-miR-8068,
hsa-miR-8072, hsa-miR-8085, hsa-miR-8485, hsa-miR-873-3p, hsa-miR-873-5p, hsa-miR-874-3p, hsa-miR-875-3p, hsa-miR-877-3p, hsa-miR-885-3p, hsa-miR-891a-3p, hsa-miR-892b, hsa-miR-9-5p, hsa-miR-924, hsa-miR-92a-1-5p, hsa-miR-92a-3p, hsa-miR-92b-3p, hsa-miR-93-3p, hsa-miR-93-5p, hsa-miR-938, hsa-miR-939-3p, hsa-miR-939-5p, hsa-miR-940, hsa-miR-944, hsa-miR-9500, hsa-miR-96-5p,
hsa-miR-99a-5p, hsa-miR-99b-3p, hsa-miR-99b-5p
